Bjornstad syndrome
Saccharomyces cerevisiae S288C, Alliance of Genome Resources disease annotations

A syndrome that is characterized by early onset of hearing loss and hair loss due to pili torti, has material basis in homozygous or compound heterozygous mutation in the BCS1L gene on chromosome 2q35.

Identifier: DOID:0050677
Synonyms: BJS; deafness and pili torti, Bjornstad type; deafness-pili torti-hypogonadism syndrome; pili torti and nerve deafness; pili torti-deafness syndrome; pili torti-sensorineural hearing loss
Parent terms: is a autosomal recessive disease; is a sensorineural hearing loss; is a syndrome; is a hair disease; is a mitochondrial metabolism disease
Evidence codes: IEA electronic annotation; IMP mutant phenotype; ISS sequence or structural similarity

Associated genes (1):
- BCS1 (bifunctional AAA family ATPase chaperone/translocase BCS1): implicated, IMP PMID:17314340; ISS based on BCS1L (Hsa) PMID:17314340 | implicated via orthology, IEA based on BCS1L (Hsa)
